Transcription factor: FOXO1 (forkhead box O1)
Organism: Homo sapiens
Source: TFLink, small- and large-scale evidence (part 2 of 4)

Targets, continued:
EDRF1, EEA1, EED, EEF1A1, EEF1A2, EEF1AKMT1, EEF1AKMT2, EEF1AKMT3, EEF1AKMT4, EEF1AKMT4-ECE2, EEF1B2, EEF1D, EEF1G, EEF2, EEF2K, EEFSEC, EEIG1, EEIG2, EEPD1, EFCAB10, EFCAB11, EFCAB12, EFCAB13, EFCAB14, EFCAB5,
EFCAB6, EFCAB7, EFCC1, EFEMP2, EFHB, EFHC1, EFHC2, EFHD1, EFHD2, EFL1, EFNA1, EFNA2, EFNA3, EFNA5, EFNB1, EFNB2, EFR3A, EFTUD2, EGFL7, EGFR, EGLN2, EGR1, EGR2, EGR3, EGR4,
EHBP1, EHBP1L1, EHD1, EHD2, EHD3, EHD4, EHHADH, EHMT1, EHMT2, EI24, EID1, EID2, EID2B, EIF1, EIF1AD, EIF1AX, EIF1AY, EIF1B, EIF2A, EIF2AK1, EIF2AK3, EIF2AK4, EIF2B1, EIF2B2, EIF2B3,
EIF2B4, EIF2B5, EIF2D, EIF2S1, EIF2S3, EIF3A, EIF3B, EIF3D, EIF3E, EIF3F, EIF3G, EIF3I, EIF3J, EIF3K, EIF3L, EIF3M, EIF4A1, EIF4A2, EIF4A3, EIF4E, EIF4E2, EIF4E3, EIF4EBP1, EIF4EBP2, EIF4EBP3,
EIF4ENIF1, EIF4G1, EIF4G2, EIF4G3, EIF4H, EIF5, EIF5A, EIF5A2, EIF5B, EIF6, EIPR1, ELAC1, ELAC2, ELANE, ELAPOR1, ELAPOR2, ELAVL1, ELAVL3, ELF1, ELF2, ELF3, ELF4, ELF5, ELK1, ELK3,
ELK4, ELL, ELL2, ELL3, ELMO1, ELMO2, ELMOD2, ELMOD3, ELN, ELOA, ELOA2, ELOB, ELOC, ELOF1, ELOVL1, ELOVL3, ELOVL4, ELOVL5, ELOVL6, ELOVL7, ELP1, ELP2, ELP3, ELP4, ELP6,
EMB, EMC1, EMC10, EMC2, EMC3, EMC4, EMC6, EMC7, EMC8, EMC9, EMD, EME1, EME2, EMG1, EMID1, EMILIN1, EMILIN2, EMILIN3, EML1, EML2, EML3, EML4, EML5, EML6, EMP1,
EMP3, EMSY, EMX1, EMX2, EN2, ENAH, ENAM, ENC1, ENDOD1, ENDOG, ENDOV, ENG, ENGASE, ENHO, ENKD1, ENKUR, ENO1, ENO2, ENO3, ENO4, ENOPH1, ENOSF1, ENOX1, ENOX2, ENPP1,
ENPP2, ENPP3, ENSA, ENTPD2, ENTPD3, ENTPD4, ENTPD5, ENTPD6, ENTPD7, ENTPD8, ENTR1, ENTREP2, ENY2, EOGT, EOLA1, EP300, EP400, EP400P1, EPAS1, EPB41, EPB41L1, EPB41L2, EPB41L3, EPB41L4A, EPB41L4B,
EPB41L5, EPC1, EPCAM, EPDR1, EPG5, EPHA1, EPHA10, EPHA2, EPHA4, EPHA5, EPHA6, EPHA7, EPHA8, EPHB1, EPHB2, EPHB3, EPHX1, EPHX2, EPHX4, EPM2AIP1, EPN1, EPN2, EPOR, EPPK1, EPRS1,
EPS15, EPS15L1, EPS8, EPS8L1, EPSTI1, ERAL1, ERAP1, ERAP2, ERBB2, ERBB3, ERBB4, ERBIN, ERC1, ERCC1, ERCC3, ERCC4, ERCC5, ERCC6, ERCC6L2, ERCC8, ERFE, ERG, ERG28, ERGIC1, ERGIC2,
ERGIC3, ERH, ERI1, ERI2, ERI3, ERICH1, ERICH6, ERLEC1, ERLIN1, ERLIN2, ERLN, ERMAP, ERMARD, ERMN, ERMP1, ERN1, ERO1B, ERP29, ERP44, ERRFI1, ERVFRD-1, ERVK3-1, ESAM, ESCO1, ESCO2,
ESD, ESF1, ESPL1, ESPN, ESPNL, ESR1, ESR2, ESRP1, ESRP2, ESRRA, ESS2, ESYT1, ESYT2, ETAA1, ETF1, ETFA, ETFB, ETFDH, ETFRF1, ETHE1, ETNK1, ETNK2, ETS1, ETS2, ETV1,
ETV2, ETV3, ETV4, ETV5, ETV6, EVA1B, EVA1C, EVC, EVC2, EVI2B, EVI5, EVI5L, EVL, EVPLL, EVX1, EWSR1, EXD1, EXD2, EXD3, EXO1, EXO5, EXOC1, EXOC1L, EXOC2, EXOC3,
EXOC3L1, EXOC3L2, EXOC3L4, EXOC4, EXOC5, EXOC6, EXOC6B, EXOC7, EXOG, EXOSC1, EXOSC10, EXOSC2, EXOSC3, EXOSC4, EXOSC5, EXOSC6, EXOSC7, EXOSC8, EXOSC9, EXT1, EXT2, EXTL1, EXTL2, EXTL3, EYA1,
EYA3, EYS, EZH1, EZH2, EZR, F10, F11R, F12, F13A1, F2R, F2RL1, F2RL2, F2RL3, F3, F7, F8, F8A1, FAABTP, FAAH, FAAP100, FAAP20, FAAP24, FABP3, FABP4, FABP5,
FABP7, FABP9, FADD, FADS1, FADS2, FADS3, FAF1, FAF2, FAH, FAHD1, FAHD2A, FAIM, FAIM2, FAM107A, FAM110A, FAM111A, FAM114A2, FAM117A, FAM117B, FAM120A, FAM120AOS, FAM120B, FAM124A, FAM124B, FAM131A,
FAM131B, FAM131C, FAM133B, FAM135A, FAM135B, FAM13A, FAM13B, FAM13C, FAM149B1, FAM151B, FAM156A, FAM161A, FAM161B, FAM162A, FAM167A, FAM168B, FAM169A, FAM170B, FAM171A1, FAM171A2, FAM171B, FAM174A, FAM174B, FAM174C, FAM177A1,
FAM180A, FAM181B, FAM182B, FAM184A, FAM184B, FAM187A, FAM193A, FAM193B, FAM194C, FAM199X, FAM204A, FAM20A, FAM20B, FAM216A, FAM217B, FAM219A, FAM219B, FAM220A, FAM222A, FAM222B, FAM227A, FAM227B, FAM228B, FAM229B, FAM234A,
FAM234B, FAM240C, FAM241B, FAM24B, FAM32A, FAM3A, FAM3C, FAM3D, FAM43A, FAM47E, FAM50B, FAM53A, FAM53B, FAM53C, FAM76A, FAM76B, FAM78A, FAM78B, FAM81A, FAM81B, FAM89A, FAM89B, FAM8A1, FAM91A1, FAM9B,
FAN1, FANCA, FANCB, FANCC, FANCD2, FANCD2OS, FANCE, FANCG, FANCI, FANCL, FANCM, FAP, FAR2, FARP1, FARS2, FARSB, FAS, FASN, FASTK, FASTKD1, FASTKD2, FASTKD3, FASTKD4, FASTKD5, FAT1,
FAT4, FAU, FAXDC2, FBF1, FBH1, FBL, FBLN2, FBLN5, FBLN7, FBN1, FBN2, FBP1, FBRS, FBRSL1, FBXL12, FBXL13, FBXL14, FBXL16, FBXL17, FBXL18, FBXL19, FBXL2, FBXL20, FBXL22, FBXL3,
FBXL4, FBXL5, FBXL8, FBXL9P, FBXO10, FBXO11, FBXO15, FBXO16, FBXO17, FBXO2, FBXO21, FBXO22, FBXO24, FBXO25, FBXO27, FBXO28, FBXO3, FBXO31, FBXO32, FBXO33, FBXO34, FBXO36, FBXO38, FBXO4, FBXO41,
FBXO42, FBXO43, FBXO45, FBXO46, FBXO47, FBXO48, FBXO5, FBXO6, FBXO7, FBXO8, FBXW11, FBXW2, FBXW5, FBXW7, FBXW8, FBXW9, FCER1A, FCER1G, FCF1, FCGR2A, FCGRT, FCHO1, FCHO2, FCHSD2, FCMR,
FCN2, FCRL6, FCRLA, FCRLB, FCSK, FDFT1, FDPS, FDX2, FDXR, FECH, FEM1A, FEM1B, FEM1C, FEN1, FER, FERMT2, FERMT3, FERRY3, FES, FEV, FEZ2, FFAR4, FGA, FGD2, FGD3,
FGD4, FGD6, FGF1, FGF13, FGF18, FGF22, FGF5, FGF6, FGF7, FGF9, FGFBP2, FGFR1, FGFR1OP2, FGFR2, FGFR3, FGFR4, FGFRL1, FGGY, FH, FHAD1, FHIP1A, FHIP1B, FHIP2A, FHIP2B, FHIT,
FHL1, FHOD1, FHOD3, FIBCD1, FIBIN, FIBP, FICD, FIG4, FIGN, FILIP1, FILIP1L, FIP1L1, FIRRM, FIS1, FITM2, FIZ1, FJX1, FKBP10, FKBP14, FKBP15, FKBP1A, FKBP1B, FKBP2, FKBP3, FKBP4,
FKBP7, FKBP8, FKBP9, FKTN, FLACC1, FLAD1, FLCN, FLI1, FLII, FLOT2, FLRT1, FLRT2, FLRT3, FLT1, FLT3, FLT3LG, FLVCR1, FLVCR2, FLYWCH1, FLYWCH2, FMC1, FMN1, FMN2, FMNL1, FMNL3,
FMO3, FMO4, FMO5, FMR1, FN1, FN3K, FNBP1, FNBP1L, FNBP4, FNDC1, FNDC10, FNDC11, FNDC3A, FNDC3B, FNDC4, FNDC5, FNDC8, FNIP1, FNIP2, FNTA, FNTB, FOCAD, FOLH1, FOLR3, FOS,
FOSB, FOSL1, FOSL2, FOXA3, FOXC1, FOXD1, FOXF1, FOXH1, FOXI1, FOXJ2, FOXJ3, FOXK1, FOXK2, FOXL2, FOXL2NB, FOXM1, FOXN2, FOXN3, FOXN4, FOXO1, FOXO3, FOXO4, FOXO6, FOXP1, FOXP2,
FOXP4, FOXRED1, FOXRED2, FOXS1, FPGS, FPGT, FRA10AC1, FRAS1, FRAT1, FRAT2, FRG1, FRMD4A, FRMD4B, FRMD6, FRMD8, FRMPD1, FRMPD2, FRRS1, FRS2, FRS3, FRY, FRYL, FSAF1, FSCN1, FSCN3,
FSD1, FSD1L, FSHB, FSIP1, FSIP2, FST, FSTL3, FSTL4, FTCDNL1, FTH1, FTO, FTSJ1, FTSJ3, FUBP1, FUBP3, FUCA1, FUCA2, FUNDC2, FUOM, FUS, FUT3, FUT4, FUT5, FUT6, FUT8,
FUZ, FXN, FXR1, FXYD1, FXYD2, FXYD3, FXYD4, FXYD5, FYB2, FYCO1, FYN, FYRD1, FYTTD1, FZD1, FZD2, FZD4, FZD5, FZD6, FZD7, FZD8, FZD9, FZR1, G2E3, G3BP1, G3BP2,
G6PC3, G6PD, GAA, GAB1, GAB2, GAB3, GABARAP, GABARAPL1, GABARAPL2, GABBR1, GABBR2, GABPB1, GABPB2, GABRA4, GABRA6, GABRB2, GABRD, GABRE, GABRR1, GAD1, GADD45A, GADD45B, GADD45G, GADD45GIP1, GADL1,
GAK, GAL, GAL3ST2, GALC, GALE, GALK1, GALK2, GALM, GALNS, GALNT1, GALNT10, GALNT11, GALNT12, GALNT15, GALNT16, GALNT2, GALNT3, GALNT4, GALNT6, GALNT7, GALNT8, GALR1, GALR2, GALT, GAN,
GANAB, GANC, GAPDH, GAPDHS, GAPT, GAPVD1, GAR1, GAREM1, GAREM2, GARIN2, GARIN3, GARNL3, GARS1, GAS1, GAS2, GAS2L1, GAS2L3, GAS6, GAS7, GASK1A, GASK1B, GAST, GATA2, GATA3, GATA6,
GATAD1, GATAD2A, GATAD2B, GATB, GATC, GATM, GBA1, GBA2, GBGT1, GBP1, GBP2, GBP4, GBP5, GBX2, GCA, GCAT, GCC1, GCC2, GCDH, GCFC2, GCH1, GCHFR, GCK, GCLC, GCLM,
GCN1, GCNT1, GCSAM, GCSAML, GCSH, GDA, GDAP1, GDAP2, GDE1, GDF1, GDF15, GDF5, GDF7, GDF9, GDI1, GDI2, GDNF, GDPD1, GDPD2, GDPD5, GDPGP1, GEM, GEMIN2, GEMIN4, GEMIN5,
GEMIN6, GEMIN7, GEMIN8, GEN1, GET1, GET4, GFER, GFI1, GFI1B, GFM1, GFM2, GFOD1, GFOD2, GFPT1, GFPT2, GFRA1, GFRA2, GFUS, GGA1, GGA2, GGA3, GGACT, GGCT, GGCX, GGH,
GGNBP2, GGPS1, GGT1, GGT7, GHDC, GHITM, GHR, GHRHR, GHRL, GID4, GID8, GIGYF2, GIMAP1, GIMAP1-GIMAP5, GIMAP7, GIMAP8, GIMD1, GIN1, GINS1, GINS2, GINS4, GIPC1, GIPC2, GIT1, GIT2,
GJA1, GJA3, GJA4, GJB2, GJB3, GJB6, GJB7, GJC1, GJC3, GK5, GKAP1, GKN1, GLA, GLB1L, GLB1L2, GLB1L3, GLCCI1, GLCE, GLDC, GLDN, GLE1, GLG1, GLI1, GLI2, GLI3,
GLI4, GLIPR1, GLIPR1L1, GLIPR1L2, GLIPR2, GLIS1, GLIS2, GLIS3, GLMN, GLMP, GLO1, GLOD4, GLP2R, GLRA2, GLRB, GLRX, GLRX5, GLS, GLT1D1, GLT8D1, GLT8D2, GLTP, GLTPD2, GLUD1, GLUL,
GLYATL2, GLYCTK, GLYR1, GM2A, GMCL1, GMDS, GMEB1, GMEB2, GMFB, GMFG, GMIP, GMNN, GMPPA, GMPPB, GMPR, GMPR2, GMPS, GNA11, GNA12, GNA13, GNA15, GNAI2, GNAI3, GNAL, GNAO1,
GNAQ, GNAS, GNAZ, GNB1, GNB1L, GNB2, GNB3, GNB4, GNB5, GNE, GNG12, GNG2, GNG3, GNG4, GNG5, GNGT2, GNL1, GNL2, GNL3, GNLY, GNPAT, GNPDA1, GNPNAT1, GNPTAB, GNPTG,
GNS, GOLGA1, GOLGA2, GOLGA3, GOLGA4, GOLGA5, GOLGA7, GOLGA7B, GOLGA8A, GOLGA8B, GOLGA8M, GOLGB1, GOLIM4, GOLM1, GOLM2, GOLPH3, GOLPH3L, GOLT1A, GOLT1B, GON4L, GON7, GOPC, GORAB, GORASP1, GORASP2,
GOSR1, GOSR2, GOT1, GOT2, GP2, GP6, GP9, GPAA1, GPALPP1, GPAM, GPANK1, GPAT3, GPAT4, GPATCH11, GPATCH2, GPATCH3, GPATCH4, GPATCH8, GPBAR1, GPBP1, GPBP1L1, GPC1, GPC2, GPC5, GPCPD1,
GPD1L, GPD2, GPER1, GPHRA, GPI, GPLD1, GPN1, GPN2, GPN3, GPNMB, GPR108, GPR132, GPR135, GPR137, GPR137B, GPR137C, GPR143, GPR146, GPR155, GPR157, GPR158, GPR160, GPR161, GPR171, GPR176,
GPR18, GPR180, GPR183, GPR19, GPR21, GPR27, GPR34, GPR35, GPR37, GPR39, GPR45, GPR55, GPR68, GPR82, GPR85, GPR87, GPR88, GPRASP1, GPRASP3, GPRC5A, GPRC5B, GPRC5C, GPRIN1, GPS2, GPSM1,
GPSM2, GPSM3, GPT2, GPX2, GPX4, GPX5, GPX7, GPX8, GRAMD1A, GRAMD1B, GRAMD1C, GRAMD2A, GRAMD4, GRAP2, GRB10, GRB2, GREB1, GREB1L, GREM1, GREM2, GRHL1, GRHL3, GRHPR, GRIA2, GRID1,
GRIFIN, GRIK2, GRIK4, GRIK5, GRIN1, GRIN2A, GRIN3B, GRINA, GRIPAP1, GRK2, GRK4, GRK5, GRK6, GRM8, GRN, GRPEL1, GRPEL2, GRSF1, GRTP1, GRWD1, GSAP, GSDMA, GSDMC, GSDMD, GSDME,
GSE1, GSK3A, GSK3B, GSKIP, GSN, GSPT1, GSPT2, GSR, GSTA4, GSTCD, GSTK1, GSTM2, GSTM4, GSTO1, GSTO2, GSTP1, GSTZ1, GSX1, GSX2, GTF2A1, GTF2A2, GTF2B, GTF2E1, GTF2E2, GTF2F2,
GTF2H1, GTF2H3, GTF2H4, GTF2H5, GTF2I, GTF2IRD2B, GTF3A, GTF3C1, GTF3C2, GTF3C3, GTF3C4, GTF3C6, GTPBP1, GTPBP10, GTPBP2, GTPBP3, GTPBP4, GTPBP6, GTPBP8, GTSE1, GTSF1L, GUCD1, GUCY1A1, GUCY1A2, GUCY1B1,
GUCY2D, GUF1, GUK1, GULP1, GUSB, GVQW3, GXYLT1, GXYLT2, GYG1, GYG2, GYS1, GZF1, GZMB, H1-10, H1-2, H1-3, H1-4, H2AC11, H2AC12, H2AC21, H2AC25, H2AC4, H2AC6, H2AC7, H2AJ,
H2AP, H2AX, H2AZ2, H2BC11, H2BC12, H2BC13, H2BC15, H2BC17, H2BC21, H2BC26, H2BC3, H2BC4, H2BC5, H2BC9, H3-3A, H3C1, H4C1, H6PD, HAAO, HABP2, HABP4, HACD1, HACD2, HACD3, HACE1,
HACL1, HACL2, HADH, HADHB, HAGH, HAGHL, HAL, HAND2, HAO2, HAP1, HAPLN1, HAPLN3, HAPSTR1, HARBI1, HARS2, HAS2, HAS3, HAT1, HAUS1, HAUS2, HAUS3, HAUS4, HAUS5, HAUS6, HAUS8,
HAVCR2, HAX1, HBM, HBP1, HBS1L, HCAR1, HCCS, HCFC1, HCFC1R1, HCFC2, HCK, HCN2, HCRTR1, HCST, HDAC1, HDAC10, HDAC11, HDAC2, HDAC3, HDAC4, HDAC5, HDAC6, HDAC7, HDAC8, HDAC9,
HDDC3, HDGF, HDGFL2, HDGFL3, HDHD2, HDHD3, HDHD5, HDIP1, HDLBP, HDX, HEATR1, HEATR3, HEATR5A, HEATR5B, HEBP1, HEBP2, HECA, HECTD1, HECTD3, HECTD4, HECW2, HEG1, HELB, HELLS, HELQ,
HELZ, HELZ2, HEMGN, HEMK1, HEMK2, HENMT1, HEPACAM2, HEPH, HEPHL1, HERC1, HERC3, HERC4, HERC5, HERC6, HERPUD1, HERPUD2, HES1, HES2, HES4, HES6, HESX1, HEXA, HEXB, HEXIM1, HEXIM2,
HEY1, HEY2, HGD, HGFAC, HGH1, HHAT, HHATL, HHEX, HHIP, HHIPL2, HIBADH, HIBCH, HIC1, HID1, HIF1A, HIF1AN, HIF3A, HIGD1A, HIGD2A, HIGD2B, HIKESHI, HILPDA, HINFP, HINT1, HINT2,
HINT3, HIP1, HIP1R, HIPK1, HIPK3, HIRA, HIRIP3, HIVEP1, HIVEP2, HJURP, HJV, HK1, HK2, HK3, HLA-A, HLA-B, HLA-DMA, HLA-DMB, HLA-F, HLCS, HLF, HLTF, HLX, HM13, HMBOX1,
HMBS, HMCES, HMCN1, HMCN2, HMG20A, HMG20B, HMGA1, HMGB1, HMGB2, HMGB4, HMGCL, HMGCR, HMGCS1, HMGN1, HMGN2, HMGN4, HMGXB3, HMGXB4, HMMR, HMOX1, HMSD, HMX2, HNF4G, HNMT, HNRNPA0,
HNRNPA1, HNRNPA2B1, HNRNPA3, HNRNPAB, HNRNPC, HNRNPD, HNRNPDL, HNRNPF, HNRNPH1, HNRNPH2, HNRNPH3, HNRNPK, HNRNPL, HNRNPLL, HNRNPM, HNRNPR, HNRNPU, HNRNPUL1, HOMER1, HOMER2, HOMER3, HOMEZ, HOOK2, HOOK3, HOXA1,
HOXA10, HOXA11, HOXA3, HOXA5, HOXA6, HOXB6, HOXC6, HOXC9, HOXD1, HOXD3, HOXD9, HP1BP3, HPCA, HPCAL1, HPCAL4, HPDL, HPF1, HPGDS, HPN, HPRT1, HPS1, HPS3, HPS4, HPS5, HPS6,
HPSE, HPX, HRAS, HRCT1, HRH1, HRH2, HRH3, HS1BP3, HS2ST1, HS3ST2, HS3ST3A1, HS3ST3B1, HS6ST1, HSCB, HSD11B1, HSD11B1L, HSD11B2, HSD17B1, HSD17B10, HSD17B11, HSD17B12, HSD17B14, HSD17B2, HSD17B3, HSD17B4,
HSD17B6, HSD3B7, HSDL2, HSF1, HSF2, HSF2BP, HSF4, HSP90AA1, HSP90AB1, HSP90B1, HSPA12A, HSPA12B, HSPA13, HSPA14, HSPA1A, HSPA1B, HSPA1L, HSPA2, HSPA4, HSPA4L, HSPA5, HSPA6, HSPA8, HSPA9, HSPB1,
HSPB2, HSPB2-C11orf52, HSPB6, HSPB7, HSPB8, HSPBAP1, HSPBP1, HSPD1, HSPE1, HSPE1-MOB4, HSPG2, HSPH1, HTATIP2, HTATSF1, HTD2, HTR1A, HTR1B, HTR1D, HTR2B, HTR3A, HTR3D, HTR5A, HTRA1, HTRA2, HTRA4,
HTT, HUS1, HUS1B, HUWE1, HYAL2, HYAL3, HYCC1, HYCC2, HYDIN, HYKK, HYLS1, HYOU1, IAH1, IARS1, IBA57, IBTK, ICA1, ICA1L, ICAM1, ICAM2, ICAM3, ICAM4, ICAM5, ICE2, ICMT,
ID1, ID2, ID3, IDE, IDH1, IDH2, IDH3A, IDH3B, IDI1, IDNK, IDS, IDUA, IER2, IER5, IFFO2, IFI16, IFI27, IFI27L1, IFI30, IFI35, IFI44, IFI44L, IFI6, IFIH1, IFIT1,
IFIT2, IFIT3, IFIT5, IFITM1, IFITM10, IFITM2, IFITM3, IFNA2, IFNAR1, IFNAR2, IFNGR1, IFNGR2, IFNLR1, IFRD1, IFRD2, IFT122, IFT140, IFT172, IFT20, IFT22, IFT25, IFT27, IFT38, IFT46, IFT52,
IFT54, IFT56, IFT57, IFT70A, IFT70B, IFT74, IFT80, IFT88, IFTAP, IGBP1, IGDCC3, IGF1, IGF1R, IGF2, IGF2BP1, IGF2BP2, IGF2BP3, IGF2R, IGFBP1, IGFBP2, IGFBP3, IGFBP5, IGFBP6, IGFBP7, IGFBPL1,
IGFL3, IGFLR1, IGHD3-10, IGHD3-9, IGHJ1, IGHJ2, IGHJ3, IGHJ4, IGHMBP2, IGHV2-26, IGHV3-73, IGHV5-10-1, IGHV6-1, IGKC, IGKV1D-8, IGKV2-30, IGKV4-1, IGLC1, IGLJ3, IGLJ5, IGLL1, IGLV1-47, IGLV1-51, IGLV2-23, IGLV3-25,
IGLV4-60, IGLV4-69, IGLV5-48, IGLV7-46, IGSF11, IGSF22, IGSF9, IGSF9B, IHH, IK, IKBIP, IKBKB, IKBKE, IKBKG, IKZF1, IKZF2, IKZF3, IKZF4, IKZF5, IL10RA, IL10RB, IL12A, IL12RB1, IL13, IL13RA1,
IL15, IL15RA, IL16, IL17D, IL17RA, IL17RD, IL17RE, IL17REL, IL18R1, IL18RAP, IL19, IL1B, IL1R1, IL1R2, IL1RAP, IL1RN, IL21, IL21R, IL23A, IL24, IL2RB, IL2RG, IL31, IL31RA, IL32,
IL33, IL36RN, IL3RA, IL4I1, IL4R, IL5, IL5RA, IL6, IL6R, IL6ST, IL7, IL7R, IL9R, ILDR2, ILF2, ILF3, ILK, ILKAP, ILRUN, IMMP1L, IMMP2L, IMMT, IMP3, IMP4, IMPA1,
IMPA2, IMPACT, IMPDH1, IMPDH2, IMPG1, INA, INAFM1, INAFM2, INCA1, INCENP, INF2, ING1, ING2, ING3, ING4, ING5, INHBA, INHBB, INHBE, INIP, INKA1, INKA2, INMT, INMT-MINDY4, INO80,
INO80B, INO80B-WBP1, INO80C, INO80E, INPP1, INPP4A, INPP5A, INPP5B, INPP5D, INPP5F, INPP5K, INPPL1, INSC, INSIG1, INSIG2, INSL6, INSR, INSYN1, INSYN2B, INTS1, INTS10, INTS11, INTS12, INTS13, INTS14,
INTS15, INTS4, INTS5, INTS6, INTS7, INTS9, INVS, IP6K1, IP6K2, IPCEF1, IPMK, IPO11, IPO13, IPO4, IPO5, IPO7, IPO8, IPO9, IPPK, IQANK1, IQCB1, IQCC, IQCE, IQCH, IQCK,
IQCN, IQGAP1, IQGAP2, IQGAP3, IQSEC1, IRAG1, IRAG2, IRAK1, IRAK1BP1, IRAK2, IRAK3, IRAK4, IREB2, IRF1, IRF2, IRF2BP1, IRF2BP2, IRF2BPL, IRF3, IRF4, IRF5, IRF6, IRF7, IRF8, IRGQ,
IRS2, IRX3, IRX5, ISCA1, ISCA2, ISCU, ISG15, ISG20, ISG20L2, ISL2, ISLR, ISLR2, ISM1, ISOC2, IST1, ISY1, ISYNA1, ITCH, ITFG2, ITGA1, ITGA11, ITGA2, ITGA2B, ITGA3, ITGA4,
ITGA5, ITGA6, ITGA7, ITGA9, ITGAD, ITGAE, ITGAL, ITGAM, ITGAV, ITGAX, ITGB1, ITGB1BP1, ITGB2, ITGB3, ITGB3BP, ITGB4, ITGB5, ITGB6, ITGB7, ITGB8, ITGBL1, ITIH4, ITIH5, ITK, ITM2A,
ITM2B, ITM2C, ITPK1, ITPKA, ITPKB, ITPKC, ITPR1, ITPR2, ITPR3, ITPRID2, ITPRIP, ITPRIPL1, ITPRIPL2, ITSN1, ITSN2, IVD, IVNS1ABP, IWS1, IZUMO4, JADE1, JADE2, JAG1, JAG2, JAGN1, JAK1,
JAK3, JAM2, JAM3, JARID2, JAZF1, JCAD, JCHAIN, JDP2, JKAMP, JMJD1C, JMJD4, JMJD6, JMJD7, JMJD8, JMY, JOSD1, JOSD2, JPH1, JPH2, JPH3, JPT2, JRK, JRKL, JSRP1, JTB,
JUN, JUNB, JUND, JUP, KALRN, KANK1, KANK2, KANK3, KANK4, KANSL1, KANSL1L, KANSL3, KARS1, KASH5, KAT14, KAT2B, KAT5, KAT6A, KAT6B, KAT7, KAT8, KATNA1, KATNAL1, KATNAL2, KATNB1,
KATNBL1, KATNIP, KAZALD1, KAZN, KBTBD2, KBTBD3, KBTBD4, KBTBD6, KBTBD7, KBTBD8, KCMF1, KCNA2, KCNA6, KCNAB2, KCNB1, KCNC1, KCNC3, KCND2, KCND3, KCNE2, KCNE3, KCNF1, KCNG1, KCNG3, KCNH1,
KCNH2, KCNH3, KCNH7, KCNH8, KCNIP1, KCNIP2, KCNIP3, KCNJ1, KCNJ11, KCNJ2, KCNJ5-AS1, KCNJ8, KCNK1, KCNK10, KCNK12, KCNK13, KCNK15, KCNK17, KCNK2, KCNK4, KCNK5, KCNK6, KCNMA1, KCNMB3, KCNN3,
KCNN4, KCNQ1, KCNQ2, KCNQ3, KCNQ4, KCNQ5, KCNS1, KCNS2, KCNS3, KCNT1, KCNT2, KCP, KCTD1, KCTD10, KCTD12, KCTD13, KCTD14, KCTD15, KCTD16, KCTD18, KCTD19, KCTD2, KCTD20, KCTD21, KCTD3,
KCTD5, KCTD6, KCTD7, KCTD8, KCTD9, KDELR1, KDELR2, KDELR3, KDF1, KDM1A, KDM1B, KDM2A, KDM2B, KDM3A, KDM3B, KDM4B, KDM4C, KDM4D, KDM5A, KDM5B, KDM5C, KDM6A, KDM6B, KDM7A, KDM8,
KDR, KDSR, KEAP1, KHDC1, KHDC4, KHDRBS1, KHDRBS3, KHK, KHNYN, KHSRP, KIAA0232, KIAA0319L, KIAA0408, KIAA0513, KIAA0586, KIAA0753, KIAA0825, KIAA0930, KIAA1143, KIAA1191, KIAA1217, KIAA1328, KIAA1549, KIAA1586, KIAA1614,
KIAA1671, KIAA1958, KIAA2012, KIAA2013, KICS2, KIDINS220, KIF11, KIF13A, KIF13B, KIF14, KIF15, KIF16B, KIF17, KIF18A, KIF18B, KIF19, KIF1A, KIF1B, KIF1C, KIF20A, KIF20B, KIF21A, KIF21B, KIF22, KIF23,
KIF26A, KIF26B, KIF27, KIF2A, KIF2C, KIF3A, KIF3B, KIF3C, KIF4A, KIF5A, KIF5B, KIF5C, KIF6, KIF7, KIF9, KIFAP3, KIFBP, KIFC1, KIFC2, KIFC3, KIN, KIR2DL4, KIRREL3, KIZ, KL,
KLC1, KLC4, KLF10, KLF11, KLF13, KLF14, KLF15, KLF16, KLF2, KLF3, KLF4, KLF5, KLF6, KLF7, KLF9, KLHDC1, KLHDC10, KLHDC2, KLHDC3, KLHDC4, KLHDC7B, KLHDC8A, KLHDC8B, KLHDC9, KLHL10,
KLHL11, KLHL14, KLHL17, KLHL18, KLHL2, KLHL20, KLHL21, KLHL22, KLHL23, KLHL24, KLHL25, KLHL26, KLHL27, KLHL28, KLHL3, KLHL35, KLHL38, KLHL40, KLHL41, KLHL42, KLHL5, KLHL6, KLHL7, KLHL8, KLHL9,
KLK2, KLLN, KLRG1, KLRG2, KLRK1, KMO, KMT2A, KMT2B, KMT2C, KMT2D, KMT2E, KMT5A, KMT5B, KMT5C, KNDC1, KNL1, KNOP1, KNTC1, KPNA1, KPNA2, KPNA3, KPNA4, KPNA5, KPNA6, KPNB1,
KPTN, KRABD3, KRABD4, KRABD5, KRAS, KRCC1, KREMEN1, KREMEN2, KRI1, KRIT1, KRR1, KRT10, KRT10-AS1, KRT12, KRT13, KRT17, KRT19, KRT34, KRT36, KRT38, KRT6A, KRT7, KRT79, KRT8, KRT80,
KRT83, KRT9, KRTAP1-5, KRTAP10-8, KRTAP10-9, KRTAP12-3, KRTAP16-1, KRTAP2-2, KRTAP2-3, KRTAP2-4, KRTAP20-2, KRTAP4-5, KRTAP5-1, KRTAP5-10, KRTAP5-11, KRTAP5-5, KRTAP5-8, KRTCAP2, KRTCAP3, KRTDAP, KSR1, KTN1, KXD1, KY, KYAT1,
KYAT3, L1CAM, L2HGDH, L3HYPDH, L3MBTL1, L3MBTL2, L3MBTL3, LACC1, LACTB, LACTBL1, LAD1, LAGE3, LAIR1, LAIR2, LALBA, LAMA2, LAMA3, LAMA4, LAMB1, LAMB2, LAMC1, LAMC3, LAMP1, LAMP2, LAMTOR1,
LAMTOR2, LAMTOR3, LAMTOR4, LAMTOR5, LAP3, LAPTM4A, LAPTM4B, LAPTM5, LARGE2, LARP1, LARP1B, LARP4, LARP4B, LARP7, LARS1, LARS2, LAS1L, LASP1, LAT, LAT2, LATS1, LATS2, LAX1, LAYN, LBH,
LBHD1, LBR, LBX2, LCA5, LCA5L, LCE1A, LCK, LCLAT1, LCMT1, LCMT2, LCN6, LCNL1, LCOR, LCORL, LCP1, LCP2, LCTL, LDAH, LDB1, LDHA, LDHB, LDLR, LDLRAD3, LDLRAD4, LDLRAP1,
LDOC1, LEF1, LEFTY1, LEFTY2, LEKR1, LEMD1, LEMD2, LEMD3, LENG8, LEO1, LEPR, LEPROT, LEPROTL1, LETM1, LETM2, LETMD1, LFNG, LGALS1, LGALS12, LGALS2, LGALS3BP, LGALS4, LGALS8, LGALS9, LGALS9C,
LGALSL, LGI1, LGI2, LGI3, LGI4, LGMN, LGR4, LGR5, LGR6, LHB, LHFPL2, LHFPL5, LHPP, LHX2, LHX3, LHX4, LHX6, LHX8, LIAS, LIAT1, LIG1, LIG3, LIG4, LILRA1, LILRA4,
LILRB1, LILRB2, LIMA1, LIMCH1, LIMD1, LIMD2, LIMK1, LIMK2, LIMS1, LIMS2, LIN28A, LIN28B, LIN37, LIN52, LIN54, LIN7B, LIN7C, LIN9, LINC02694, LINC02881, LINC02898, LINC03040, LINGO1, LINGO4, LIPA,
LIPE, LIPF, LIPT1, LIPT2, LITAF, LIX1L, LLGL1, LLGL2, LLPH, LMAN1L, LMAN2, LMAN2L, LMBR1, LMBR1L, LMBRD1, LMCD1, LMF1, LMF2, LMLN, LMNA, LMNB1, LMNTD1, LMNTD2, LMO2, LMO7,
LMOD1, LMTK1, LMTK2, LMTK3, LNP1, LNPEP, LNPK, LNX1, LNX2, LOC101059915, LOC102724159, LOC112694756, LOC402624, LOC730098, LONP1, LONP2, LONRF1, LONRF3, LOX, LOXL2, LOXL3, LOXL4, LPAR1, LPAR2, LPAR5,
LPCAT1, LPCAT3, LPCAT4, LPGAT1, LPIN1, LPIN2, LPIN3, LPP, LPXN, LRAT, LRATD1, LRATD2, LRBA, LRCH1, LRCH3, LRCH4, LRFN2, LRFN3, LRFN4, LRFN5, LRGUK, LRIF1, LRIG1, LRIG2, LRP10,
LRP11, LRP12, LRP2BP, LRP3, LRP4, LRP5, LRP6, LRP8, LRPAP1, LRPPRC, LRR1, LRRC1, LRRC14, LRRC15, LRRC17, LRRC2, LRRC23, LRRC24, LRRC25, LRRC27, LRRC28, LRRC3, LRRC32, LRRC36, LRRC37A3,
LRRC37B, LRRC3C, LRRC4, LRRC40, LRRC41, LRRC42, LRRC43, LRRC45, LRRC46, LRRC47, LRRC49, LRRC58, LRRC59, LRRC63, LRRC7, LRRC71, LRRC74B, LRRC75B, LRRC8A, LRRC8B, LRRC8C, LRRC8D, LRRC8E, LRRC9, LRRCC1,
LRRD1, LRRFIP1, LRRFIP2, LRRIQ3, LRRK1, LRRK2, LRRN4CL, LRRTM1, LRSAM1, LRTM2, LRTOMT, LRWD1, LSAMP, LSG1, LSM1, LSM10, LSM11, LSM14A, LSM2, LSM3, LSM4, LSM5, LSM6, LSM7, LSM8,
LSP1, LSS, LST1, LTA, LTA4H, LTAP1, LTB, LTB4R, LTB4R2, LTBP1, LTBP2, LTBP3, LTBP4, LTBR, LTC4S, LTK, LTN1, LTO1, LTV1, LUC7L, LUC7L2, LUC7L3, LUZP1, LUZP2, LVRN,
LY6E, LY6G5C, LY6K, LY75, LY86, LY9, LY96, LYAR, LYL1, LYN, LYNX1, LYPD3, LYPD5, LYPD6, LYPLA1, LYPLA2, LYPLAL1, LYRM1, LYRM2, LYRM4, LYRM7, LYRM9, LYSET, LYSMD1, LYSMD2,
LYSMD3, LYSMD4, LYST, LYVE1, LYZL1, LZIC, LZTFL1, LZTR1, LZTS2, LZTS3, M1AP, M6PR, MAB21L3, MACC1, MACF1, MACIR, MACO1, MACROD1, MACROD2, MACROH2A1, MAD1L1, MAD2L1, MAD2L1BP, MAD2L2, MADCAM1,
MADD, MAEA, MAEL, MAF, MAF1, MAFA, MAFB, MAFF, MAFG, MAFK, MAG, MAGEA12, MAGEB17, MAGEC3, MAGED1, MAGEF1, MAGI1, MAGI2, MAGI3, MAGOH, MAGOHB, MAGT1, MAIP1, MAK, MAK16,
MAL, MALRD1, MALSU1, MALT1, MAMDC4, MAML1, MAML2, MAML3, MAMLD1, MAMSTR, MAN1A1, MAN1A2, MAN1B1, MAN1C1, MAN2A1, MAN2A2, MAN2B2, MAN2C1, MANBA, MANBAL, MANEA, MANEAL, MANF, MANSC1, MAP1A,
MAP1B, MAP1LC3A, MAP1LC3B, MAP1LC3B2, MAP1S, MAP2, MAP2K1, MAP2K2, MAP2K3, MAP2K4, MAP2K5, MAP2K6, MAP2K7, MAP3K1, MAP3K10, MAP3K11, MAP3K12, MAP3K13, MAP3K14, MAP3K19, MAP3K2, MAP3K21, MAP3K3, MAP3K4, MAP3K5,
MAP3K6, MAP3K7, MAP3K7CL, MAP3K8, MAP4, MAP4K1, MAP4K2, MAP4K3, MAP4K4, MAP4K5, MAP6, MAP6D1, MAP7, MAP7D1, MAP7D3, MAP9, MAPDA, MAPK1, MAPK10, MAPK11, MAPK12, MAPK13, MAPK14, MAPK1IP1L, MAPK3,
MAPK6, MAPK7, MAPK8, MAPK8IP1, MAPK8IP2, MAPK8IP3, MAPK9, MAPKAP1, MAPKAPK3, MAPKAPK5, MAPKBP1, MAPRE2, MAPT, MARCHF1, MARCHF10, MARCHF2, MARCHF3, MARCHF4, MARCHF5, MARCHF6, MARCHF7, MARCHF8, MARCHF9, MARF1, MARK1,
MARK2, MARK3, MARK4, MARS1, MARVELD1, MARVELD3, MASP1, MAST1, MAST2, MAST3, MAST4, MASTL, MAT2A, MAT2B, MATCAP1, MATCAP2, MATK, MATN2, MATR3, MAU2, MAVS, MAX, MAZ, MB, MB21D2,
MBD1, MBD2, MBD3, MBD3L1, MBD4, MBD5, MBD6, MBIP, MBLAC2, MBNL1, MBNL2, MBOAT1, MBOAT2, MBOAT7, MBP, MBTD1, MBTPS1, MBTPS2, MC1R, MC5R, MCAM, MCAT, MCC, MCCC1, MCCC2,
MCEE, MCEMP1, MCF2L, MCF2L2, MCFD2, MCL1, MCM10, MCM2, MCM3, MCM3AP, MCM4, MCM5, MCM6, MCM7, MCM8, MCM9, MCMBP, MCMDC2, MCOLN1, MCOLN3, MCPH1, MCRIP1, MCRIP2, MCRS1, MCTP1,
MCTP2, MCTS1, MCU, MCUB, MDC1, MDFIC, MDGA1, MDGA2, MDH1, MDH1B, MDH2, MDK, MDM2, MDM4, MDN1, MDP1, ME1, ME2, ME3, MEA1, MEAF6, MEAK7, MECOM, MECP2, MECR,
MED1, MED10, MED11, MED13, MED13L, MED14, MED15, MED16, MED17, MED18, MED19, MED20, MED21, MED22, MED23, MED24, MED25, MED26, MED27, MED28, MED29, MED30, MED31, MED4, MED6,
MED7, MED8, MED9, MEDAG, MEF2A, MEF2B, MEF2C, MEF2D, MEGF6, MEGF8, MEGF9, MEI1, MEIOB, MEIOC, MEIS1, MEIS2, MEIS3, MELTF, MEMO1, MEN1, MEOX2, MEPCE, MEPE, MESD, MEST,
MET, METAP1, METAP1D, METRN, METRNL, METTL1, METTL13, METTL14, METTL16, METTL18, METTL21A, METTL23, METTL24, METTL25, METTL25B, METTL26, METTL27, METTL2B, METTL3, METTL4, METTL5, METTL6, METTL8, METTL9, MEX3A,
MEX3B, MEX3C, MEX3D, MFAP1, MFAP2, MFAP3, MFAP3L, MFAP4, MFF, MFGE8, MFN1, MFN2, MFNG, MFSD11, MFSD12, MFSD2A, MFSD2B, MFSD6L, MFSD8, MGA, MGAT1, MGAT2, MGAT3, MGAT4A, MGAT4B,
MGAT5, MGAT5B, MGLL, MGME1, MGP, MGRN1, MGST2, MGST3, MIA2, MIA3, MIB1, MIB2, MICAL1, MICAL2, MICAL3, MICALL1, MICALL2, MICB, MICOS10, MICOS10-NBL1, MICOS13, MICU1, MICU2, MICU3, MID1IP1,
MID2, MIDEAS, MIDN, MIEN1, MIER1, MIER2, MIER3, MIF, MIF4GD, MIGA1, MIGA2, MIIP, MILR1, MIMS1, MIMS2, MINAR1, MINDY2, MINDY4, MINK1, MIOS, MIPEP, MIPOL1, MIS18A, MIS18BP1, MISFA,
MISO1, MISP3, MITD1, MITF, MIX23, MIXL1, MKI67, MKKS, MKLN1, MKNK1, MKNK2, MKRN1, MKRN2, MKRN2OS, MKS1, MLC1, MLEC, MLF1, MLH1, MLH3, MLKL, MLLT1, MLLT10, MLLT3, MLLT6,
MLN, MLPH, MLST8, MLX, MLXIP, MLYCD, MMAB, MMACHC, MMADHC, MMD, MME, MMEL1, MMGT1, MMP10, MMP11, MMP14, MMP15, MMP16, MMP17, MMP2, MMP20, MMP24OS, MMP25, MMP27, MMP3,
MMP7, MMP9, MMRN1, MMRN2, MMS19, MMS22L, MMUT, MN1, MNAT1, MND1, MNDA, MNMIP1, MNS1, MNT, MNX1, MOAP1, MOB1A, MOB2, MOB3A, MOB3C, MOB4, MOCOS, MOCS1, MOCS3, MOG,
MOGAT1, MOGS, MOK, MON1A, MON1B, MON2, MORC3, MORF4L1, MORF4L2, MORN1, MORN2, MORN3, MORN4, MORN5, MOSMO, MOSPD2, MOSPD3, MOV10, MOV10L1, MPC1, MPC2, MPDZ, MPG, MPHOSPH10, MPHOSPH6,
MPHOSPH8, MPHOSPH9, MPI, MPIG6B, MPLKIP, MPND, MPO, MPP1, MPP2, MPP4, MPP7, MPPE1, MPRIP, MPST, MPV17, MPV17L2, MPZ, MPZL1, MPZL3, MRAS, MRC2, MRE11, MRFAP1, MRFAP1L1, MRGBP,
MRGPRF, MRGPRX2, MRM1, MRM2, MRM3, MRO, MROH1, MROH2A, MRPL1, MRPL10, MRPL11, MRPL12, MRPL13, MRPL14, MRPL15, MRPL16, MRPL17, MRPL18, MRPL19, MRPL2, MRPL20, MRPL21, MRPL22, MRPL27, MRPL3
